microRNA set: Prostate
Species: Homo sapiens
Database: miEAA, TransmiR Tissues precursor

microRNAs (1455):
hsa-let-7a-1, hsa-let-7a-2, hsa-let-7a-3, hsa-let-7b, hsa-let-7c, hsa-let-7d, hsa-let-7e, hsa-let-7f-1, hsa-let-7f-2, hsa-let-7g, hsa-let-7i, hsa-mir-1-2, hsa-mir-100, hsa-mir-101-1, hsa-mir-101-2, hsa-mir-10392, hsa-mir-10393, hsa-mir-10394, hsa-mir-10395, hsa-mir-10396a, hsa-mir-10397, hsa-mir-10398, hsa-mir-10399, hsa-mir-103a-1, hsa-mir-103a-2,
hsa-mir-103b-2, hsa-mir-10400, hsa-mir-105-1, hsa-mir-105-2, hsa-mir-10522, hsa-mir-10523, hsa-mir-10525, hsa-mir-10526, hsa-mir-10527, hsa-mir-106a, hsa-mir-106b, hsa-mir-107, hsa-mir-10a, hsa-mir-10b, hsa-mir-11181, hsa-mir-11399, hsa-mir-11401, hsa-mir-1178, hsa-mir-1180, hsa-mir-1181, hsa-mir-1182, hsa-mir-1183, hsa-mir-1184-1, hsa-mir-1184-2, hsa-mir-1184-3,
hsa-mir-1185-1, hsa-mir-1185-2, hsa-mir-1199, hsa-mir-1200, hsa-mir-1202, hsa-mir-1203, hsa-mir-1204, hsa-mir-1205, hsa-mir-1206, hsa-mir-1207, hsa-mir-1208, hsa-mir-12114, hsa-mir-12115, hsa-mir-12116, hsa-mir-12117, hsa-mir-12118, hsa-mir-12119, hsa-mir-12120, hsa-mir-12121, hsa-mir-12122, hsa-mir-12126, hsa-mir-12127, hsa-mir-12129, hsa-mir-12130, hsa-mir-12131,
hsa-mir-12132, hsa-mir-12133, hsa-mir-12135, hsa-mir-12136, hsa-mir-122, hsa-mir-1224, hsa-mir-1225, hsa-mir-1226, hsa-mir-1227, hsa-mir-1228, hsa-mir-1229, hsa-mir-122b, hsa-mir-1231, hsa-mir-1233-1, hsa-mir-1233-2, hsa-mir-1234, hsa-mir-1236, hsa-mir-1237, hsa-mir-1238, hsa-mir-1243, hsa-mir-1244-1, hsa-mir-1244-2, hsa-mir-1244-3, hsa-mir-1244-4, hsa-mir-1245a,
hsa-mir-1246, hsa-mir-1247, hsa-mir-1248, hsa-mir-1249, hsa-mir-1251, hsa-mir-1252, hsa-mir-1253, hsa-mir-1255a, hsa-mir-1255b-2, hsa-mir-1256, hsa-mir-125a, hsa-mir-125b-1, hsa-mir-125b-2, hsa-mir-126, hsa-mir-1260b, hsa-mir-1262, hsa-mir-1264, hsa-mir-1266, hsa-mir-1267, hsa-mir-1268a, hsa-mir-1268b, hsa-mir-1269a, hsa-mir-1270, hsa-mir-1271, hsa-mir-1273c,
hsa-mir-1276, hsa-mir-1277, hsa-mir-1278, hsa-mir-1279, hsa-mir-128-1, hsa-mir-128-2, hsa-mir-1281, hsa-mir-1282, hsa-mir-1284, hsa-mir-1285-1, hsa-mir-1285-2, hsa-mir-1286, hsa-mir-1287, hsa-mir-1288, hsa-mir-1289-1, hsa-mir-1289-2, hsa-mir-129-1, hsa-mir-129-2, hsa-mir-1290, hsa-mir-1291, hsa-mir-1292, hsa-mir-1293, hsa-mir-1294, hsa-mir-1296, hsa-mir-1298,
hsa-mir-1301, hsa-mir-1302-1, hsa-mir-1302-10, hsa-mir-1302-11, hsa-mir-1302-2, hsa-mir-1302-3, hsa-mir-1302-4, hsa-mir-1302-5, hsa-mir-1302-6, hsa-mir-1302-8, hsa-mir-1302-9, hsa-mir-1303, hsa-mir-1304, hsa-mir-1305, hsa-mir-1306, hsa-mir-1307, hsa-mir-130a, hsa-mir-130b, hsa-mir-132, hsa-mir-1322, hsa-mir-133a-1, hsa-mir-134, hsa-mir-1343, hsa-mir-135a-2, hsa-mir-135b,
hsa-mir-137, hsa-mir-138-1, hsa-mir-138-2, hsa-mir-139, hsa-mir-140, hsa-mir-141, hsa-mir-142, hsa-mir-144, hsa-mir-145, hsa-mir-1469, hsa-mir-146a, hsa-mir-146b, hsa-mir-1470, hsa-mir-1471, hsa-mir-147b, hsa-mir-148a, hsa-mir-148b, hsa-mir-149, hsa-mir-150, hsa-mir-151a, hsa-mir-153-1, hsa-mir-153-2, hsa-mir-1537, hsa-mir-1538, hsa-mir-1539,
hsa-mir-155, hsa-mir-15a, hsa-mir-15b, hsa-mir-16-1, hsa-mir-16-2, hsa-mir-17, hsa-mir-181a-2, hsa-mir-181b-2, hsa-mir-181c, hsa-mir-181d, hsa-mir-182, hsa-mir-1825, hsa-mir-183, hsa-mir-184, hsa-mir-1843, hsa-mir-185, hsa-mir-186, hsa-mir-187, hsa-mir-188, hsa-mir-18a, hsa-mir-18b, hsa-mir-1908, hsa-mir-1909, hsa-mir-190a, hsa-mir-190b,
hsa-mir-191, hsa-mir-1910, hsa-mir-1911, hsa-mir-1912, hsa-mir-1913, hsa-mir-1914, hsa-mir-1915, hsa-mir-192, hsa-mir-193a, hsa-mir-193b, hsa-mir-194-1, hsa-mir-194-2, hsa-mir-195, hsa-mir-196a-1, hsa-mir-196a-2, hsa-mir-196b, hsa-mir-197, hsa-mir-1976, hsa-mir-198, hsa-mir-199a-2, hsa-mir-19a, hsa-mir-19b-1, hsa-mir-19b-2, hsa-mir-200a, hsa-mir-200b,
hsa-mir-200c, hsa-mir-203a, hsa-mir-203b, hsa-mir-2052, hsa-mir-2054, hsa-mir-208b, hsa-mir-20a, hsa-mir-20b, hsa-mir-21, hsa-mir-210, hsa-mir-211, hsa-mir-2110, hsa-mir-2113, hsa-mir-2115, hsa-mir-2116, hsa-mir-212, hsa-mir-214, hsa-mir-215, hsa-mir-216a, hsa-mir-216b, hsa-mir-217, hsa-mir-218-1, hsa-mir-218-2, hsa-mir-219a-1, hsa-mir-219a-2,
hsa-mir-219b, hsa-mir-22, hsa-mir-221, hsa-mir-222, hsa-mir-2276, hsa-mir-2277, hsa-mir-2278, hsa-mir-2355, hsa-mir-2392, hsa-mir-23b, hsa-mir-23c, hsa-mir-24-1, hsa-mir-2467, hsa-mir-25, hsa-mir-2681, hsa-mir-2682, hsa-mir-26a-1, hsa-mir-26a-2, hsa-mir-26b, hsa-mir-27b, hsa-mir-28, hsa-mir-2861, hsa-mir-2909, hsa-mir-29a, hsa-mir-29b-1,
hsa-mir-29b-2, hsa-mir-29c, hsa-mir-300, hsa-mir-301a, hsa-mir-301b, hsa-mir-302e, hsa-mir-3064, hsa-mir-3074, hsa-mir-3085, hsa-mir-30a, hsa-mir-30b, hsa-mir-30c-1, hsa-mir-30c-2, hsa-mir-30d, hsa-mir-30e, hsa-mir-3115, hsa-mir-3116-1, hsa-mir-3116-2, hsa-mir-3117, hsa-mir-3120, hsa-mir-3121, hsa-mir-3122, hsa-mir-3124, hsa-mir-3125, hsa-mir-3126,
hsa-mir-3127, hsa-mir-3128, hsa-mir-3130-1, hsa-mir-3130-2, hsa-mir-3131, hsa-mir-3132, hsa-mir-3133, hsa-mir-3134, hsa-mir-3135a, hsa-mir-3136, hsa-mir-3137, hsa-mir-3138, hsa-mir-3139, hsa-mir-3140, hsa-mir-3142, hsa-mir-3143, hsa-mir-3145, hsa-mir-3146, hsa-mir-3147, hsa-mir-3148, hsa-mir-3150a, hsa-mir-3150b, hsa-mir-3151, hsa-mir-3152, hsa-mir-3153,
hsa-mir-3155a, hsa-mir-3155b, hsa-mir-3156-1, hsa-mir-3156-2, hsa-mir-3156-3, hsa-mir-3157, hsa-mir-3158-1, hsa-mir-3158-2, hsa-mir-3159, hsa-mir-3160-1, hsa-mir-3160-2, hsa-mir-3161, hsa-mir-3162, hsa-mir-3163, hsa-mir-3164, hsa-mir-3165, hsa-mir-3166, hsa-mir-3167, hsa-mir-3170, hsa-mir-3171, hsa-mir-3173, hsa-mir-3174, hsa-mir-3175, hsa-mir-3176, hsa-mir-3177,
hsa-mir-3178, hsa-mir-3179-1, hsa-mir-3179-2, hsa-mir-3179-3, hsa-mir-3179-4, hsa-mir-3180-1, hsa-mir-3180-2, hsa-mir-3180-3, hsa-mir-3180-4, hsa-mir-3180-5, hsa-mir-3181, hsa-mir-3182, hsa-mir-3183, hsa-mir-3184, hsa-mir-3185, hsa-mir-3187, hsa-mir-3188, hsa-mir-3189, hsa-mir-3190, hsa-mir-3191, hsa-mir-3192, hsa-mir-3193, hsa-mir-3194, hsa-mir-3196, hsa-mir-3197,
hsa-mir-3198-1, hsa-mir-3198-2, hsa-mir-3199-2, hsa-mir-32, hsa-mir-3200, hsa-mir-3202-1, hsa-mir-3202-2, hsa-mir-320a, hsa-mir-320b-1, hsa-mir-320b-2, hsa-mir-320c-1, hsa-mir-320c-2, hsa-mir-320d-1, hsa-mir-320e, hsa-mir-323b, hsa-mir-324, hsa-mir-325, hsa-mir-326, hsa-mir-328, hsa-mir-330, hsa-mir-331, hsa-mir-335, hsa-mir-339, hsa-mir-33a, hsa-mir-33b,
hsa-mir-340, hsa-mir-342, hsa-mir-345, hsa-mir-34a, hsa-mir-34b, hsa-mir-34c, hsa-mir-3529, hsa-mir-3605, hsa-mir-3609, hsa-mir-361, hsa-mir-3610, hsa-mir-3611, hsa-mir-3612, hsa-mir-3613, hsa-mir-3614, hsa-mir-3615, hsa-mir-3617, hsa-mir-3618, hsa-mir-3619, hsa-mir-362, hsa-mir-3620, hsa-mir-3621, hsa-mir-3622a, hsa-mir-3622b, hsa-mir-363,
hsa-mir-3646, hsa-mir-3648-2, hsa-mir-3649, hsa-mir-3650, hsa-mir-3651, hsa-mir-3652, hsa-mir-3654, hsa-mir-3655, hsa-mir-3657, hsa-mir-3658, hsa-mir-365a, hsa-mir-365b, hsa-mir-3660, hsa-mir-3661, hsa-mir-3662, hsa-mir-3663, hsa-mir-3664, hsa-mir-3665, hsa-mir-3666, hsa-mir-3667, hsa-mir-3671, hsa-mir-3675, hsa-mir-3677, hsa-mir-3678, hsa-mir-3679,
hsa-mir-3680-1, hsa-mir-3680-2, hsa-mir-3684, hsa-mir-3685, hsa-mir-3686, hsa-mir-3688-2, hsa-mir-3689a, hsa-mir-3689b, hsa-mir-3689c, hsa-mir-3689d-1, hsa-mir-3689d-2, hsa-mir-3689e, hsa-mir-3689f, hsa-mir-3691, hsa-mir-3692, hsa-mir-370, hsa-mir-3714, hsa-mir-374a, hsa-mir-375, hsa-mir-376a-1, hsa-mir-376a-2, hsa-mir-376b, hsa-mir-376c, hsa-mir-378a, hsa-mir-378d-2,
hsa-mir-378e, hsa-mir-378h, hsa-mir-378i, hsa-mir-378j, hsa-mir-381, hsa-mir-382, hsa-mir-383, hsa-mir-384, hsa-mir-3908, hsa-mir-3909, hsa-mir-3911, hsa-mir-3912, hsa-mir-3913-1, hsa-mir-3913-2, hsa-mir-3914-2, hsa-mir-3916, hsa-mir-3917, hsa-mir-3918, hsa-mir-3919, hsa-mir-3920, hsa-mir-3921, hsa-mir-3922, hsa-mir-3925, hsa-mir-3926-1, hsa-mir-3926-2,
hsa-mir-3928, hsa-mir-3929, hsa-mir-3934, hsa-mir-3935, hsa-mir-3936, hsa-mir-3938, hsa-mir-3939, hsa-mir-3940, hsa-mir-3941, hsa-mir-3942, hsa-mir-3943, hsa-mir-3944, hsa-mir-3960, hsa-mir-3972, hsa-mir-3973, hsa-mir-3975, hsa-mir-3978, hsa-mir-423, hsa-mir-425, hsa-mir-4251, hsa-mir-4252, hsa-mir-4253, hsa-mir-4254, hsa-mir-4256, hsa-mir-4257,
hsa-mir-4258, hsa-mir-4259, hsa-mir-4260, hsa-mir-4263, hsa-mir-4264, hsa-mir-4267, hsa-mir-4269, hsa-mir-4273, hsa-mir-4274, hsa-mir-4275, hsa-mir-4276, hsa-mir-4278, hsa-mir-4279, hsa-mir-4280, hsa-mir-4281, hsa-mir-4282, hsa-mir-4284, hsa-mir-4285, hsa-mir-4287, hsa-mir-429, hsa-mir-4290, hsa-mir-4292, hsa-mir-4293, hsa-mir-4295, hsa-mir-4296,
hsa-mir-4297, hsa-mir-4298, hsa-mir-4300, hsa-mir-4301, hsa-mir-4306, hsa-mir-4307, hsa-mir-4308, hsa-mir-4310, hsa-mir-4311, hsa-mir-4312, hsa-mir-4315-1, hsa-mir-4315-2, hsa-mir-4317, hsa-mir-4319, hsa-mir-4320, hsa-mir-4321, hsa-mir-4323, hsa-mir-4324, hsa-mir-4326, hsa-mir-4329, hsa-mir-4421, hsa-mir-4422, hsa-mir-4423, hsa-mir-4424, hsa-mir-4425,
hsa-mir-4426, hsa-mir-4427, hsa-mir-4428, hsa-mir-4432, hsa-mir-4434, hsa-mir-4435-1, hsa-mir-4435-2, hsa-mir-4436b-1, hsa-mir-4437, hsa-mir-4438, hsa-mir-4439, hsa-mir-4440, hsa-mir-4441, hsa-mir-4442, hsa-mir-4443, hsa-mir-4444-1, hsa-mir-4444-2, hsa-mir-4446, hsa-mir-4447, hsa-mir-4448, hsa-mir-4449, hsa-mir-4450, hsa-mir-4451, hsa-mir-4453, hsa-mir-4455,
hsa-mir-4457, hsa-mir-4458, hsa-mir-4466, hsa-mir-4467, hsa-mir-4469, hsa-mir-4470, hsa-mir-4471, hsa-mir-4473, hsa-mir-4474, hsa-mir-4476, hsa-mir-4477a, hsa-mir-4477b, hsa-mir-4478, hsa-mir-4479, hsa-mir-448, hsa-mir-4480, hsa-mir-4481, hsa-mir-4482, hsa-mir-4485, hsa-mir-4488, hsa-mir-4489, hsa-mir-4492, hsa-mir-4495, hsa-mir-4496, hsa-mir-4498,
hsa-mir-4499, hsa-mir-449a, hsa-mir-449b, hsa-mir-449c, hsa-mir-4500, hsa-mir-4502, hsa-mir-4503, hsa-mir-4504, hsa-mir-4505, hsa-mir-4506, hsa-mir-4508, hsa-mir-4511, hsa-mir-4512, hsa-mir-4513, hsa-mir-4514, hsa-mir-4515, hsa-mir-4517, hsa-mir-4518, hsa-mir-4519, hsa-mir-451a, hsa-mir-451b, hsa-mir-4520-1, hsa-mir-4520-2, hsa-mir-4521, hsa-mir-4522,
hsa-mir-4523, hsa-mir-4525, hsa-mir-4526, hsa-mir-4527, hsa-mir-4528, hsa-mir-4530, hsa-mir-4531, hsa-mir-4534, hsa-mir-4535, hsa-mir-4536-1, hsa-mir-4536-2, hsa-mir-454, hsa-mir-4540, hsa-mir-455, hsa-mir-4632, hsa-mir-4633, hsa-mir-4634, hsa-mir-4635, hsa-mir-4636, hsa-mir-4637, hsa-mir-4638, hsa-mir-4639, hsa-mir-4640, hsa-mir-4641, hsa-mir-4642,
hsa-mir-4643, hsa-mir-4644, hsa-mir-4645, hsa-mir-4646, hsa-mir-4647, hsa-mir-4648, hsa-mir-4650-2, hsa-mir-4651, hsa-mir-4652, hsa-mir-4653, hsa-mir-4654, hsa-mir-4655, hsa-mir-4656, hsa-mir-4657, hsa-mir-4658, hsa-mir-4659a, hsa-mir-4659b, hsa-mir-466, hsa-mir-4660, hsa-mir-4661, hsa-mir-4663, hsa-mir-4664, hsa-mir-4665, hsa-mir-4666a, hsa-mir-4666b,
hsa-mir-4667, hsa-mir-4668, hsa-mir-4669, hsa-mir-4670, hsa-mir-4671, hsa-mir-4672, hsa-mir-4673, hsa-mir-4674, hsa-mir-4676, hsa-mir-4677, hsa-mir-4678, hsa-mir-4680, hsa-mir-4681, hsa-mir-4683, hsa-mir-4684, hsa-mir-4685, hsa-mir-4686, hsa-mir-4687, hsa-mir-4688, hsa-mir-4689, hsa-mir-4690, hsa-mir-4691, hsa-mir-4692, hsa-mir-4695, hsa-mir-4698,
hsa-mir-4699, hsa-mir-4700, hsa-mir-4701, hsa-mir-4703, hsa-mir-4705, hsa-mir-4706, hsa-mir-4707, hsa-mir-4708, hsa-mir-4709, hsa-mir-4712, hsa-mir-4713, hsa-mir-4714, hsa-mir-4715, hsa-mir-4716, hsa-mir-4719, hsa-mir-4720, hsa-mir-4721, hsa-mir-4722, hsa-mir-4723, hsa-mir-4724, hsa-mir-4725, hsa-mir-4726, hsa-mir-4727, hsa-mir-4728, hsa-mir-4729,
hsa-mir-4730, hsa-mir-4731, hsa-mir-4732, hsa-mir-4733, hsa-mir-4734, hsa-mir-4736, hsa-mir-4737, hsa-mir-4738, hsa-mir-4739, hsa-mir-4741, hsa-mir-4742, hsa-mir-4743, hsa-mir-4744, hsa-mir-4745, hsa-mir-4746, hsa-mir-4747, hsa-mir-4748, hsa-mir-4749, hsa-mir-4750, hsa-mir-4751, hsa-mir-4753, hsa-mir-4754, hsa-mir-4755, hsa-mir-4756, hsa-mir-4757,
hsa-mir-4758, hsa-mir-4759, hsa-mir-4760, hsa-mir-4761, hsa-mir-4762, hsa-mir-4763, hsa-mir-4764, hsa-mir-4765, hsa-mir-4766, hsa-mir-4767, hsa-mir-4768, hsa-mir-4771-1, hsa-mir-4771-2, hsa-mir-4772, hsa-mir-4774, hsa-mir-4775, hsa-mir-4777, hsa-mir-4779, hsa-mir-4781, hsa-mir-4782, hsa-mir-4783, hsa-mir-4784, hsa-mir-4785, hsa-mir-4786, hsa-mir-4787,
hsa-mir-4788, hsa-mir-4789, hsa-mir-4790, hsa-mir-4793, hsa-mir-4794, hsa-mir-4795, hsa-mir-4796, hsa-mir-4797, hsa-mir-4798, hsa-mir-4799, hsa-mir-4800, hsa-mir-4801, hsa-mir-4802, hsa-mir-4803, hsa-mir-4804, hsa-mir-483, hsa-mir-484, hsa-mir-485, hsa-mir-486-1, hsa-mir-487a, hsa-mir-487b, hsa-mir-488, hsa-mir-489, hsa-mir-490, hsa-mir-491,
hsa-mir-492, hsa-mir-495, hsa-mir-497, hsa-mir-4999, hsa-mir-499a, hsa-mir-499b, hsa-mir-5000, hsa-mir-5001, hsa-mir-5003, hsa-mir-5004, hsa-mir-5006, hsa-mir-5008, hsa-mir-5009, hsa-mir-500a, hsa-mir-500b, hsa-mir-501, hsa-mir-5010, hsa-mir-5011, hsa-mir-502, hsa-mir-504, hsa-mir-5047, hsa-mir-505, hsa-mir-506, hsa-mir-507, hsa-mir-508,
hsa-mir-5087, hsa-mir-5088, hsa-mir-5089, hsa-mir-5090, hsa-mir-5091, hsa-mir-5092, hsa-mir-5093, hsa-mir-5094, hsa-mir-511, hsa-mir-513b, hsa-mir-514b, hsa-mir-5187, hsa-mir-5188, hsa-mir-5189, hsa-mir-518b, hsa-mir-518f, hsa-mir-5190, hsa-mir-5191, hsa-mir-5192, hsa-mir-5193, hsa-mir-5194, hsa-mir-5197, hsa-mir-520b, hsa-mir-521-1, hsa-mir-522,
hsa-mir-532, hsa-mir-539, hsa-mir-543, hsa-mir-544a, hsa-mir-544b, hsa-mir-545, hsa-mir-548a-3, hsa-mir-548aa-1, hsa-mir-548aa-2, hsa-mir-548ab, hsa-mir-548ac, hsa-mir-548ad, hsa-mir-548ag-1, hsa-mir-548ah, hsa-mir-548ak, hsa-mir-548al, hsa-mir-548am, hsa-mir-548an, hsa-mir-548ap, hsa-mir-548aq, hsa-mir-548ar, hsa-mir-548at, hsa-mir-548av, hsa-mir-548aw, hsa-mir-548ax,
hsa-mir-548ay, hsa-mir-548b, hsa-mir-548bb, hsa-mir-548c, hsa-mir-548d-1, hsa-mir-548d-2, hsa-mir-548e, hsa-mir-548f-1, hsa-mir-548f-3, hsa-mir-548h-1, hsa-mir-548h-5, hsa-mir-548j, hsa-mir-548k, hsa-mir-548l, hsa-mir-548n, hsa-mir-548o-2, hsa-mir-548p, hsa-mir-548q, hsa-mir-548s, hsa-mir-548t, hsa-mir-548u, hsa-mir-548v, hsa-mir-548w, hsa-mir-548x, hsa-mir-548x-2,
hsa-mir-548y, hsa-mir-548z, hsa-mir-549a, hsa-mir-550a-1, hsa-mir-550a-2, hsa-mir-550a-3, hsa-mir-550b-1, hsa-mir-551a, hsa-mir-551b, hsa-mir-552, hsa-mir-553, hsa-mir-554, hsa-mir-555, hsa-mir-556, hsa-mir-5571, hsa-mir-5579, hsa-mir-558, hsa-mir-5581, hsa-mir-5582, hsa-mir-5583-2, hsa-mir-5584, hsa-mir-5585, hsa-mir-5586, hsa-mir-5587, hsa-mir-5588,
hsa-mir-5589, hsa-mir-559, hsa-mir-5590, hsa-mir-5591, hsa-mir-561, hsa-mir-562, hsa-mir-564, hsa-mir-567, hsa-mir-568, hsa-mir-5680, hsa-mir-5681a, hsa-mir-5681b, hsa-mir-5682, hsa-mir-5684, hsa-mir-5685, hsa-mir-5687, hsa-mir-5688, hsa-mir-5689, hsa-mir-569, hsa-mir-5690, hsa-mir-5691, hsa-mir-5692b, hsa-mir-5692c-1, hsa-mir-5692c-2, hsa-mir-5694,
hsa-mir-5695, hsa-mir-5696, hsa-mir-5697, hsa-mir-5698, hsa-mir-5699, hsa-mir-570, hsa-mir-5700, hsa-mir-5701-1, hsa-mir-5702, hsa-mir-5703, hsa-mir-5704, hsa-mir-5705, hsa-mir-5706, hsa-mir-5707, hsa-mir-5708, hsa-mir-571, hsa-mir-572, hsa-mir-574, hsa-mir-575, hsa-mir-576, hsa-mir-577, hsa-mir-578, hsa-mir-5787, hsa-mir-579, hsa-mir-580,
hsa-mir-581, hsa-mir-582, hsa-mir-583, hsa-mir-584, hsa-mir-585, hsa-mir-586, hsa-mir-587, hsa-mir-588, hsa-mir-589, hsa-mir-590, hsa-mir-591, hsa-mir-592, hsa-mir-593, hsa-mir-595, hsa-mir-596, hsa-mir-597, hsa-mir-598, hsa-mir-600, hsa-mir-601, hsa-mir-602, hsa-mir-603, hsa-mir-604, hsa-mir-605, hsa-mir-606, hsa-mir-6068,
hsa-mir-607, hsa-mir-6070, hsa-mir-6073, hsa-mir-6074, hsa-mir-6075, hsa-mir-6076, hsa-mir-6077, hsa-mir-6079, hsa-mir-608, hsa-mir-6080, hsa-mir-6081, hsa-mir-6084, hsa-mir-6085, hsa-mir-609, hsa-mir-6090, hsa-mir-611, hsa-mir-612, hsa-mir-6124, hsa-mir-6125, hsa-mir-6126, hsa-mir-6127, hsa-mir-6129, hsa-mir-613, hsa-mir-6132, hsa-mir-6133,
hsa-mir-6134, hsa-mir-614, hsa-mir-615, hsa-mir-616, hsa-mir-6165, hsa-mir-617, hsa-mir-619, hsa-mir-620, hsa-mir-621, hsa-mir-622, hsa-mir-623, hsa-mir-624, hsa-mir-625, hsa-mir-626, hsa-mir-627, hsa-mir-628, hsa-mir-629, hsa-mir-630, hsa-mir-632, hsa-mir-633, hsa-mir-634, hsa-mir-635, hsa-mir-636, hsa-mir-637, hsa-mir-638,
hsa-mir-639, hsa-mir-640, hsa-mir-641, hsa-mir-642a, hsa-mir-643, hsa-mir-644a, hsa-mir-645, hsa-mir-646, hsa-mir-647, hsa-mir-648, hsa-mir-649, hsa-mir-6499, hsa-mir-6500, hsa-mir-6501, hsa-mir-6502, hsa-mir-6504, hsa-mir-6505, hsa-mir-6506, hsa-mir-6508, hsa-mir-6509, hsa-mir-6510, hsa-mir-6511a-1, hsa-mir-6511b-1, hsa-mir-6512, hsa-mir-6513,
hsa-mir-6514, hsa-mir-6515, hsa-mir-6516, hsa-mir-652, hsa-mir-6529, hsa-mir-653, hsa-mir-654, hsa-mir-655, hsa-mir-658, hsa-mir-659, hsa-mir-660, hsa-mir-661, hsa-mir-663a, hsa-mir-663b, hsa-mir-664a, hsa-mir-664b, hsa-mir-668, hsa-mir-670, hsa-mir-671, hsa-mir-6715a, hsa-mir-6716, hsa-mir-6717, hsa-mir-6718, hsa-mir-6719, hsa-mir-6721,
hsa-mir-6726, hsa-mir-6727, hsa-mir-6728, hsa-mir-6729, hsa-mir-6730, hsa-mir-6731, hsa-mir-6732, hsa-mir-6733, hsa-mir-6734, hsa-mir-6735, hsa-mir-6736, hsa-mir-6737, hsa-mir-6738, hsa-mir-6739, hsa-mir-6740, hsa-mir-6741, hsa-mir-6742, hsa-mir-6743, hsa-mir-6744, hsa-mir-6745, hsa-mir-6746, hsa-mir-6747, hsa-mir-6748, hsa-mir-6749, hsa-mir-675,
hsa-mir-6750, hsa-mir-6751, hsa-mir-6752, hsa-mir-6753, hsa-mir-6754, hsa-mir-6755, hsa-mir-6756, hsa-mir-6757, hsa-mir-6758, hsa-mir-6759, hsa-mir-676, hsa-mir-6760, hsa-mir-6762, hsa-mir-6763, hsa-mir-6764, hsa-mir-6765, hsa-mir-6766, hsa-mir-6767, hsa-mir-6768, hsa-mir-6769a, hsa-mir-6769b, hsa-mir-6770-1, hsa-mir-6770-2, hsa-mir-6770-3, hsa-mir-6771,
hsa-mir-6772, hsa-mir-6773, hsa-mir-6774, hsa-mir-6775, hsa-mir-6776, hsa-mir-6777, hsa-mir-6778, hsa-mir-6779, hsa-mir-6780a, hsa-mir-6780b, hsa-mir-6781, hsa-mir-6782, hsa-mir-6783, hsa-mir-6784, hsa-mir-6785, hsa-mir-6786, hsa-mir-6787, hsa-mir-6789, hsa-mir-6790, hsa-mir-6791, hsa-mir-6792, hsa-mir-6793, hsa-mir-6794, hsa-mir-6795, hsa-mir-6796,
hsa-mir-6797, hsa-mir-6798, hsa-mir-6799, hsa-mir-6800, hsa-mir-6801, hsa-mir-6802, hsa-mir-6803, hsa-mir-6804, hsa-mir-6805, hsa-mir-6806, hsa-mir-6807, hsa-mir-6808, hsa-mir-6809, hsa-mir-6810, hsa-mir-6811, hsa-mir-6812, hsa-mir-6813, hsa-mir-6814, hsa-mir-6815, hsa-mir-6816, hsa-mir-6817, hsa-mir-6818, hsa-mir-6819, hsa-mir-6820, hsa-mir-6821,
hsa-mir-6822, hsa-mir-6823, hsa-mir-6824, hsa-mir-6825, hsa-mir-6826, hsa-mir-6827, hsa-mir-6828, hsa-mir-6829, hsa-mir-6830, hsa-mir-6831, hsa-mir-6832, hsa-mir-6833, hsa-mir-6834, hsa-mir-6835, hsa-mir-6836, hsa-mir-6837, hsa-mir-6838, hsa-mir-6839, hsa-mir-6840, hsa-mir-6841, hsa-mir-6842, hsa-mir-6843, hsa-mir-6844, hsa-mir-6845, hsa-mir-6846,
hsa-mir-6847, hsa-mir-6848, hsa-mir-6849, hsa-mir-6850, hsa-mir-6851, hsa-mir-6852, hsa-mir-6853, hsa-mir-6854, hsa-mir-6855, hsa-mir-6856, hsa-mir-6857, hsa-mir-6858, hsa-mir-6859-1, hsa-mir-6859-3, hsa-mir-6860, hsa-mir-6861, hsa-mir-6862-1, hsa-mir-6862-2, hsa-mir-6863, hsa-mir-6864, hsa-mir-6865, hsa-mir-6866, hsa-mir-6867, hsa-mir-6868, hsa-mir-6869,
hsa-mir-6870, hsa-mir-6871, hsa-mir-6872, hsa-mir-6873, hsa-mir-6874, hsa-mir-6875, hsa-mir-6876, hsa-mir-6877, hsa-mir-6878, hsa-mir-6879, hsa-mir-6880, hsa-mir-6881, hsa-mir-6882, hsa-mir-6883, hsa-mir-6884, hsa-mir-6885, hsa-mir-6886, hsa-mir-6887, hsa-mir-6888, hsa-mir-6889, hsa-mir-6890, hsa-mir-6891, hsa-mir-6892, hsa-mir-6893, hsa-mir-6894,
hsa-mir-6895, hsa-mir-7-1, hsa-mir-7-3, hsa-mir-708, hsa-mir-7106, hsa-mir-7107, hsa-mir-7108, hsa-mir-7109, hsa-mir-711, hsa-mir-7110, hsa-mir-7111, hsa-mir-7112, hsa-mir-7113, hsa-mir-7114, hsa-mir-7150, hsa-mir-7151, hsa-mir-7152, hsa-mir-7153, hsa-mir-7155, hsa-mir-7156, hsa-mir-7157, hsa-mir-7158, hsa-mir-7161, hsa-mir-7162, hsa-mir-718,
hsa-mir-744, hsa-mir-7515, hsa-mir-759, hsa-mir-760, hsa-mir-761, hsa-mir-762, hsa-mir-764, hsa-mir-765, hsa-mir-767, hsa-mir-769, hsa-mir-770, hsa-mir-7703, hsa-mir-7705, hsa-mir-7706, hsa-mir-7843, hsa-mir-7844, hsa-mir-7845, hsa-mir-7846, hsa-mir-7847, hsa-mir-7848, hsa-mir-7849, hsa-mir-7850, hsa-mir-7851, hsa-mir-7852, hsa-mir-7853,
hsa-mir-7854, hsa-mir-7855, hsa-mir-7856, hsa-mir-7973-1, hsa-mir-7974, hsa-mir-7976, hsa-mir-7977, hsa-mir-7978, hsa-mir-8053, hsa-mir-8054, hsa-mir-8055, hsa-mir-8057, hsa-mir-8059, hsa-mir-8063, hsa-mir-8064, hsa-mir-8066, hsa-mir-8067, hsa-mir-8068, hsa-mir-8069-2, hsa-mir-8070, hsa-mir-8071-1, hsa-mir-8072, hsa-mir-8073, hsa-mir-8074, hsa-mir-8075,
hsa-mir-8076, hsa-mir-8077, hsa-mir-8078, hsa-mir-8079, hsa-mir-8080, hsa-mir-8081, hsa-mir-8083, hsa-mir-8085, hsa-mir-8086, hsa-mir-8087, hsa-mir-8089, hsa-mir-8485, hsa-mir-877, hsa-mir-885, hsa-mir-887, hsa-mir-889, hsa-mir-9-1, hsa-mir-9-2, hsa-mir-9-3, hsa-mir-921, hsa-mir-922, hsa-mir-924, hsa-mir-92a-1, hsa-mir-92a-2, hsa-mir-92b,
hsa-mir-93, hsa-mir-933, hsa-mir-934, hsa-mir-935, hsa-mir-937, hsa-mir-938, hsa-mir-939, hsa-mir-940, hsa-mir-941-1, hsa-mir-941-2, hsa-mir-941-3, hsa-mir-941-4, hsa-mir-941-5, hsa-mir-942, hsa-mir-943, hsa-mir-944, hsa-mir-95, hsa-mir-96, hsa-mir-9718, hsa-mir-98, hsa-mir-9851, hsa-mir-9898, hsa-mir-9899, hsa-mir-9900, hsa-mir-9902-1,
hsa-mir-9902-2, hsa-mir-9985, hsa-mir-9986, hsa-mir-99a, hsa-mir-99b
